Transcription factor: BHLHA15 (basic helix-loop-helix family member a15)
Species: Homo sapiens
Database: ChEA3 tissue library, adipose
Content: genes co-expressed with the factor in samples of this tissue

Co-expressed genes (300):
PLA2G1B, SPINK1, CEL, REG1A, INS, PRSS1, REG1B, PNLIPRP2, CTRB2, CELA3A, REG3G, CTRB1, CLPS, GP2, CUZD1, SYCN, CELA3B, PNLIP, REG1CP, RP11-331F4.4, AQP12B, PRSS3P2, GCG, PRSS2, AQP12A,
CPA1, SERPINA4, CELA2A, SERPINI2, SST, CPA2, PNLIPRP1, SLC39A5, AMY2A, CTRC, CELA2B, CELP, IL22RA1, GNMT, AQP8, OLFM4, PDIA2, KLK1, GUCA1C, RBPJL, CPB1, KIF12, PTF1A, CLDN10, KIRREL2,
TMEM125, GJB1, AKR7A3, PRSS3P5, IAPP, GLS2, PPY, FOXA3, TMPRSS2, ALDOB, GSTA2, CFTR, BICDL2, HPN, SLC30A2, VTCN1, CD24, SERPINA3, FGL1, GOLT1A, LEFTY1, OVOL2, NR0B2, PRR15L, FAAH2,
CASR, KCNK16, G6PC2, GATM, DPEP1, AMBP, CHGA, MNX1, TMEM52, SFRP5, CTRL, BSPRY, PRSS3P1, TRPV6, RAP1GAP, BRSK2, CRYBA2, CAMSAP3, HGD, CRB3, CLDN3, CFC1, CLDN4, RP11-569D9.5, KDF1,
MFSD6L, RP11-407N17.3, EPCAM, RP11-709P2.1, KRTCAP3, ERICH5, AC068831.17, TACSTD2, ALB, FAM3B, KCNJ16, ELMO3, RP11-468N14.5, SCGB2A1, RORC, PROM1, SLC43A1, CHRM3, LARGE2, LLGL2, MYLK2, TMED11P, PRSS8, SMIM22, SPINT1,
TM4SF4, NRTN, RHOV, ARHGDIG, GC, TECPR1, PRSS16, EPO, SERPINA6, NPHS1, ELF3, RP11-680E19.2, TPRN, FXYD2, SLC30A8, PRODH2, CBLC, SLC35F3, AP1M2, RAB25, FGFR3, SPSB4, AC243734.1, TMED6, ITIH4,
ANKRD22, REG4, ERO1B, PAIP2B, CDX2, WNK2, REG3A, HNF4G, CLDN7, UNC5CL, CTNND2, HABP2, GRB7, EGF, ABCC8, SHISAL2B, SCML2P1, TRIM50, F11, NKX6-1, RBP1, PKHD1, IMPA2, NPM2, KIF1A,
LAD1, COMTD1, HNF1A, PGGHG, KCNJ11, MAT1A, ERP27, ELAPOR1, ENTREP2, GGT6, SYT6, TTR, RP11-206P5.2, INSM1, CDH1, KRT8, PCSK1N, SHC2, DERL3, HEYL, PDX1, XBP1, C1orf210, VGF, ESRP2,
RP11-407P18.1, NEURL3, UGT2B15, ARSL, TMC4, RNF186, SCTR, CHMP4C, ESRP1, CAMK2N2, LSR, RFX6, SERPINB1, SPTBN2, HTR3A, CHGB, GPRIN2, FA2H, BNIP5, KSR1, HEPACAM2, GATA4, DEFB1, CNKSR1, EDN3,
SDHDP1, C10orf120, CCNO, FAM174B, RBBP8NL, ENKD1, PCP2, C1orf116, CCDC187, RP5-1187M17.10, RIPK4, CCDC110, ZNF98, SYTL1, RP11-40A7.2, EHF, SLC44A3, TMEM70, SLC4A4, CHDH, MT1H, A1CF, RASSF7, NHSL3, ZNF710,
RHOXF1P3, CXCL17, TBC1D30, ANO9, SOWAHB, MT1G, ACY3, FFAR1, CRACR2B, CELF3, PGBD5, SUSD4, RP11-420K14.2, RHOXF1P1, P2RX1, PRSS3, HOMER2, NRG4, DDIT4, ILDR1, FBXO2, SLC38A8, FOXA2, SERPINA5, HOOK1,
RP4-809F18.1, SLC38A5, SPINT2, PDCD4, PLXNA2, DUSP26, SDCBP2, HID1, TPST2, TMEM163, TC2N, KCNK5, SYBU, UGT2A3, DLG3, FXYD3, PLPP5, MAPK8IP1, PSMD6, UCN3, RAMP1, BEX5, PRSS22, CEACAM6, SPATA2L
